PMC10876307__F5
Homo sapiens, Harmonizome dataset PFOCR Pathway Figure Associations 2024

Suppression of Migration and Invasion by 4-Carbomethoxyl-10-Epigyrosanoldie E from the Cultured Soft Coral Sinularia sandensis through the MAPKs Pathway on Oral Cancer Cells (Pathway Figure Optical Character Recognition, )

Study: PMC10876307
Link: https://pfocr.wikipathways.org/figures/PMC10876307__F5.html
Set type: pathway
Association: protein-pathway associations extracted from figures in published literature
Measurement: association by literature curation

Genes (8):
CA10 CA11 CA12 CA13 CA14 CA9 GRB2 RHOA
